cellular response to parathyroid hormone stimulus
Mus musculus, Gene Ontology annotations

Any process that results in a change in state or activity of a cell (in terms of movement, secretion, enzyme production, gene expression, etc.) as a result of a parathyroid hormone stimulus.

Identifier: GO:0071374
Parent terms: is a cellular response to hormone stimulus; is a response to parathyroid hormone
Aspect: biological process
Evidence codes: IDA direct assay; IEA electronic annotation; IMP mutant phenotype; ISO sequence orthology; ISS sequence or structural similarity

Genes annotated directly (7):
- Fos (Fos proto-oncogene, AP-1 transcription factor subunit): involved in, IEA
- Kat2b (K(lysine) acetyltransferase 2B): involved in, IEA
- Mef2c (myocyte enhancer factor 2C): involved in, ISS; ISO
- Phex (phosphate regulating endopeptidase homolog, X-linked): involved in, IEA
- Prkaca (protein kinase, cAMP dependent, catalytic, alpha): acts upstream of or within, IMP PMID:19723499
- Sost (sclerostin): involved in, IEA; ISO
- Wnt10b (WNT family member 10B): acts upstream of or within, IDA PMID:19723499
